Relations of Homo sapiens FGFR1OP2 in MSigDB transcription factor motif sets, through Pathway Commons

FGFR1OP2 has its expression controlled by AHR; FOXD3; GABPB1; MTF1; NRF1; PAX4; SMAD1; SP1.